Ischemia
Homo sapiens, miEAA, miRWalk Diseases mature

microRNAs (10):
hsa-miR-503-5p, hsa-miR-19a-3p, hsa-miR-132-3p, hsa-miR-320a-3p, hsa-miR-17-5p, hsa-miR-424-5p, hsa-miR-18a-5p, hsa-miR-20a-5p, hsa-miR-1-3p, hsa-miR-92a-3p
